Relations of Homo sapiens HCRT in curated interaction databases, through Pathway Commons

HCRT interacts with CNR1 (IntAct) [PMID 17015451]; HCRTR1 (HPRD) [PMID 9491897]; HCRTR2 (HPRD) [PMID 9491897]; HLA-DQA1 (BIND/IntAct/BioGRID/HPRD) [PMID 14769912, 33961781]; HLA-DQB1 (BIND/IntAct/HPRD) [PMID 14769912]; NPFFR2 (HPRD) [PMID 12609745]; PMPCB (BioGRID) [PMID 33961781].